adenosine deaminase deficiency
Homo sapiens, Alliance of Genome Resources disease annotations

A severe combined immunodeficiency that is caused by a defective enzyme, adenosine deaminase (ADA), necessary for the breakdown of purines. Lack of ADA causes accumulation of dATP.

Identifier: DOID:5810
Synonyms: ADA; ADA deficiency; ADA-SCID; adenosine deaminase deficient severe combined immunodeficiency; adenosine deaminase-deficient severe combined immunodeficiency disease; agammaglobulinemia, Swiss type
Parent terms: is a agammaglobulinemia; is a severe combined immunodeficiency; is a purine-pyrimidine metabolic disorder
Evidence codes: IAGP association of genotype and phenotype; IEA electronic annotation

Associated genes (2):
- ADA2 (adenosine deaminase 2): implicated via orthology, IEA based on ada2b (Dre)
- ADA (adenosine deaminase): implicated, IAGP | implicated via orthology, IEA based on Ada (Mmu)
